PMC2746245__F6
Homo sapiens, Harmonizome dataset PFOCR Pathway Figure Associations 2023

Injury-induced changes in the nociceptive pathway (Pathway Figure Optical Character Recognition, )

Study: PMC2746245
Link: https://pfocr.wikipathways.org/figures/PMC2746245__F6.html
Set type: pathway

Genes (7):
CXCR4, TRPV1, CXCR3, CCR2, CCR5, TLR3, NGF
